gedunin
Homo sapiens, Harmonizome dataset CTD Gene-Chemical Interactions

A pentacyclic triterpenoid natural product found particularly in Azadirachta indica and Cedrela odorata. (Chemical Entities of Biological Interest Ontology, CHEBI_65954)

Link: http://ctdbase.org/detail.go?type=chem&acc=C106014
Set type: chemical
Association: gene-chemical associations by manual literature curation
Measurement: association by literature curation

Genes (8):
AR, CASP3, CASP8, CASP9, EGFR, FLT3, HSP90AA1, PPARA
